Organism: Caenorhabditis elegans
Source: WormEnrichr library GO Molecular Function AutoRIF Predicted zscore
Set type: genes predicted for the term from their co-expression with genes already linked to it

Genes (200):
tpi-1, Y43E12A.2, nrfl-1, math-4, zmp-4, ace-2, Y54F10AM.8, ifb-1, clp-4, msi-1, math-26, nhx-4, clh-1, alh-8, srr-4, ncx-2, ceh-18, acs-5, lec-3, pes-7, cah-4, F45D3.2, ifo-1, aqp-7, rpl-4,
pcp-1, nep-22, mct-3, gei-1, itx-1, pgp-3, drh-2, rskn-2, math-3, mfsc-1, ras-2, tep-1, pat-12, ncs-2, cah-3, gyg-1, nkb-3, strt-10, gpd-3, haf-9, scav-1, slo-2, pept-3, alp-1, C18B2.4,
vha-16, dnbp-1, F47G3.1, lfe-2, bcat-1, nhl-1, dec-7, saeg-1, maph-1.1, lim-9, pcp-3, vha-20, ampd-1, cept-1, pmt-1, irg-7, ptr-8, pho-1, vha-11, K02D10.1, nhr-14, ZK470.2, pde-4, C23H3.2, ptr-24,
srdh-1, oac-46, erm-1, vha-5, F53B3.6, klf-1, klp-4, R07E3.1, nhr-27, act-5, dct-6, F32B5.6, bas-1, pmp-4, hif-1, vha-6, mop-25.1, F22E12.1, hda-4, adt-2, nep-17, rig-6, spig-11, smd-1, M04C3.1,
vhp-1, hyl-2, C34F6.10, fard-1, B0303.11, pde-6, T23E7.2, pept-1, snf-3, cest-26, ZK121.2, gtl-1, mct-4, trak-1, glt-1, C33D9.3, atn-1, abts-3, got-1.2, tdo-2, eps-8, azin-1, C18B2.5, ucr-2.2, hpd-1,
kola-5, csq-1, ads-1, catp-7, exc-15, nhr-45, ZC190.4, mxl-3, gpd-2, egl-44, tps-1, unk-1, mrp-1, F46H5.7, Y102A11A.3, kin-2, F07A11.4, ifb-2, F46G10.2, zyx-1, sma-10, Y32F6A.4, smp-2, mbl-1, hir-1,
vha-15, haf-4, fbl-1, eat-6, kcc-2, gas-1, acy-3, ptr-14, ncr-1, camt-1, nhx-8, madf-9, tyr-6, acl-7, R09H10.5, myrf-1, hlh-11, ipgm-1, hrg-11.3, ttr-18, Y69A2AR.18, kin-1, T19D12.6, plc-1, nep-2,
ctsa-2, fozi-1, sma-5, lev-11, mlc-1, hpo-34, egl-8, soc-2, F49E2.2, cpna-1, meic-1, bar-1, ipla-7, dlk-1, fshr-1, Y43C5A.2, Y47G6A.5, tax-6, mua-6, ptr-21, gta-1, ctsa-3.1, dhcr-24, asb-2, nkb-1

Gene list: cholesterol binding (GO:0015485)
